MYNN (myoneurin) (part 2 of 2)
Homo sapiens, GTRD 20.06

Method: at least one ChIP-seq meta-cluster of the factor in the promoter, -1000 to +100 bp from the transcription start site

Bound genes, continued:
IMPDH2, ING1, ING5, INHA, INKA2, INO80C, INPP5E, INPPL1, INSIG2, INSYN1, INTS12, INTS14, INTS4, INTS5, INTS6, INTS6-AS1, INTU, IPO13, IPO4, IQCC, IQCH, IQCN, IQSEC1, IRAG1-AS1, IRAK1BP1,
IRF2BP2, IRF3, IRF7, IRF9, IRS2, ISG15, ISG20, ISLR2, IST1, ISYNA1, ITFG2, ITFG2-AS1, ITGA3, ITGA9-AS1, ITGAM, ITGB1BP2, ITGB2, ITGB3BP, ITGB5, ITIH4, ITPK1, ITPR1, ITPR1-DT, JADE1, JAG1,
JAM3, JARID2, JMJD1C, JMJD4, JMJD8, JOSD2, JPT1, JPX, JRK, JUNB, JUP, KANSL3, KAT2B, KAT5, KATNA1, KATNAL2, KAZN, KBTBD4, KCNC3, KCND1, KCNH1, KCNH2, KCNH6, KCNIP2, KCNJ4,
KCNK5, KCNQ1OT1, KCP, KCTD11, KCTD16, KCTD20, KCTD5, KCTD7, KCTD8, KCTD9, KDELR1, KDM1A, KDM2A, KDM2B, KDM3B, KDM4A, KDM5A, KDSR, KEAP1, KEL, KHDC1, KHK, KHNYN, KIAA0232, KIAA0513,
KIAA1191, KIAA1328, KIAA1586, KIAA1958, KIF14, KIF18A, KIF21A, KIF22, KIF2A, KIF3B, KIFBP, KIFC1, KIFC2, KLC1, KLC2, KLC4, KLF1, KLF13, KLF6, KLHDC4, KLHDC8B, KLHDC9, KLHL20, KLHL22, KLHL27,
KLHL7, KLHL8, KLK2, KLLN, KMT2B, KMT2D, KMT5A, KMT5C, KNCN, KPNB1, KPNB1-DT, KRABD2, KRABD3, KRCC1, KRR1, KRT15, KRTAP2-4, KRTCAP2, KRTCAP3, KRTDAP, KSR1, KTI12, LAMA4, LAMA5, LAMB1,
LAMP1, LAMTOR1, LAMTOR5-AS1, LARGE1, LARP1, LARP1B, LARS2, LAT2, LBR, LCAT, LCORL, LDB1, LDLR, LDLRAP1, LEF1, LEF1-AS1, LETM2, LFNG, LHB, LILRB2, LIMA1, LIMD1, LIME1, LIMS1, LIMS2,
LIN28B, LIN28B-AS1, LIN52, LIN54, LINC00240, LINC00574, LINC00656, LINC00662, LINC00668, LINC00853, LINC00886, LINC00896, LINC00898, LINC00964, LINC01121, LINC01149, LINC01194, LINC01270, LINC01275, LINC01287, LINC01347, LINC01353, LINC01366, LINC01431, LINC01433,
LINC01465, LINC01504, LINC01547, LINC01585, LINC01586, LINC01605, LINC01623, LINC01629, LINC01635, LINC01778, LINC01819, LINC02018, LINC02029, LINC02166, LINC02268, LINC02288, LINC02432, LINC02532, LINC02579, LINC02583, LINC02593, LINC02613, LINC02709, LINC02722, LINC02739,
LINC02763, LINC02772, LINC02777, LINC02809, LINC02831, LINC02846, LINC02900, LINC02927, LINC02980, LINC02987, LINC03008, LINC03040, LINC03146, LINS1, LIPC, LIX1L, LL0XNC01-250H12.3, LMAN1L, LMAN2, LMBRD1, LMNA, LMNTD1, LMTK1, LNC-LBCS, LNCMB1,
LNPEP, LOC100130357, LOC100130612, LOC100287148, LOC100289230, LOC100420647, LOC100422399, LOC100507250, LOC100652967, LOC101927344, LOC101927793, LOC101928525, LOC101929536, LOC101929609, LOC102724135, LOC105370047, LOC105370792, LOC105370947, LOC105372480, LOC105372738, LOC105374655, LOC105375070, LOC105378209, LOC105379311, LOC105379327,
LOC107984643, LOC107984948, LOC107985020, LOC107985532, LOC124900270, LOC124900275, LOC124900316, LOC124900414, LOC124900476, LOC124902629, LOC124903031, LOC124903587, LOC124903629, LOC124903931, LOC124904478, LOC124904522, LOC124904631, LOC124904695, LOC124905119, LOC124906712, LOC124909376, LOC127814295, LOC388282, LONP1, LONP2,
LONRF3, LPAR5, LPIN2, LPIN3, LRIF1, LRIG1, LRIG2, LRIG2-DT, LRMDA, LRP10, LRP11, LRP12, LRP3, LRRC10B, LRRC14, LRRC23, LRRC27, LRRC37A16P, LRRC37A3, LRRC37A5P, LRRC46, LRRC47, LRRC49, LRRC51, LRRC58,
LRRC59, LRRC71, LRRC74B, LRRC8C, LRRFIP2, LRRIQ3, LRSAM1, LRWD1, LSG1, LSM5, LSP1, LSR, LSS, LTBP1, LTBP2, LTBP3, LTBP4, LTF, LTK, LUCAT1, LYPD5, LYSMD1, LYSMD4, LZIC, LZTR1,
MACC1, MACC1-AS1, MACO1, MAD2L2, MAEA, MAF, MAF1, MAFA, MAFG, MAFK, MAGOH, MAGOH-DT, MAIP1, MALAT1, MAMDC4, MAML2, MAML3, MAN2A2, MAN2B1, MAN2C1, MANBAL, MAP1A, MAP1LC3B, MAP2K1, MAP2K2,
MAP3K21, MAP3K5, MAP3K7, MAP3K8, MAP3K9, MAP3K9-DT, MAP4K4, MAP4K5, MAP6D1, MAP7D1, MAPK1, MAPK10, MAPK13, MAPK14, MAPK6, MAPK6-DT, MAPK7, MAPKAPK3, MAPKBP1, MAPRE3, MARCHF2, MARCHF5, MARCHF8, MARF1, MARK1,
MAST1, MAST2, MATCAP2, MATN1-AS1, MAU2, MAX, MAZ, MBD2, MBD5, MBOAT1, MBTPS1, MBTPS2, MC1R, MCAT, MCC, MCCC1, MCF2L, MCL1, MCM3AP, MCM3AP-AS1, MCM7, MCM8-AS1, MCOLN1, MDC1, MDGA1,
MDH2, MDM2, ME1, MECOM, MECR, MED14, MED16, MED20, MED22, MED23, MED25, MED9, MEF2A, MEF2C, MEGF8, MEIS1, MEIS2, MELTF-AS1, MEMO1, MEPCE, MET, METAP1, METAP1D, Metazoa_SRP, METRN,
METTL15, METTL21A, METTL22, METTL25, METTL2A, METTL2B, METTL5, METTL8, METTL9, MFAP3, MFGE8, MFSD1, MFSD12, MFSD2B, MFSD8, MGAT3, MGAT4B, MGST2, MGST3, MIA3, MICAL2, MICOS10, MICOS10-DT, MID1, MID1IP1,
MIDEAS, MIDEAS-AS1, MIGA1, MINCR, MIR1205, MIR1207, MIR128-1, MIR1293, MIR1302-3, MIR130AHG, MIR132, MIR1538, MIR17HG, MIR194-2HG, MIR22HG, MIR301B, MIR3142HG, MIR3180-5, MIR3181, MIR3187, MIR3189, MIR3190, MIR3661, MIR3681HG, MIR4252,
MIR4292, MIR4435-2, MIR4435-2HG, MIR4482, MIR4488, MIR4512, MIR4515, MIR4521, MIR4531, MIR4633, MIR4659B, MIR4672, MIR4690, MIR4695, MIR4699, MIR4706, MIR4729, MIR4734, MIR4736, MIR4752, MIR4766, MIR5087, MIR5188, MIR548AH, MIR548AW,
MIR550B1, MIR5588, MIR5695, MIR5708, MIR574, MIR6726, MIR6775, MIR6790, MIR7-3, MIR7-3HG, MIR760, MIRLET7I, MITD1, MKRN2, MKRN3, MLEC, MLF2, MLH1, MLLT1, MLX, MLXIP, MLXIPL, MMADHC, MMP11, MMP19,
MMP24OS, MMS19, MNAT1, MNT, MOB1B, MORN2, MORN3, MOV10L1, MPC2, MPDU1, MPG, MPHOSPH6, MPLKIP, MPPE1, MPV17, MREG, MRGPRG-AS1, MRM1, MRM2, MRNIP, MRPL1, MRPL10, MRPL12, MRPL16, MRPL17,
MRPL20, MRPL24, MRPL27, MRPL28, MRPL30, MRPL34, MRPL36, MRPL39, MRPL40, MRPL44, MRPL53, MRPL58, MRPL9, MRPS12, MRPS14, MRPS15, MRPS18C, MRPS21, MRPS23, MRPS31, MRPS31P5, MRPS34, MRPS35, MRRF, MRTFA,
MS4A8, MSANTD1, MSH4, MSL2, MSL3, MSMO1, MSRB1, MSRB2, MT-RNR1, MT-TF, MT-TP, MTCH2P2, MTCL2, MTCO3P12, MTERF1, MTERF4, MTF1, MTF2, MTG1, MTG2, MTHFD2L, MTHFR, MTIF2, MTMR4, MTND4P2,
MTND5P11, MTPAP, MTRR, MTSS2, MUC1, MUC12, MUC12-AS1, MVK, MXD1, MXI1, MXRA7, MYADM, MYBPHL, MYCL, MYEOV, MYG1, MYH9, MYL12A, MYL4, MYL6, MYLIP, MYO18A, MYO18B, MYO19, MYO1C,
MYO5B, MYO9B, MYOCD, MYORG, MYOT, MZF1, MZT2A, N4BP2L2, NAA15, NAA38, NAALADL2, NACA, NACAD, NADK, NADSYN1, NAE1, NAGA, NAGK, NAGLU, NAMPT, NANOS3, NAP1L1, NAPA, NAPEPLD, NAT14,
NAXE, NBAS, NCAPG2, NCBP3, NCEH1, NCKAP5L, NCOA2, NCOA4, NCOA7, NCOR2, NDC1, NDE1, NDRG2, NDRG4, NDST2, NDUFAB1, NDUFAF1, NDUFC1, NDUFC2, NDUFC2-KCTD14, NDUFS3, NDUFS5, NDUFS6, NDUFS7, NDUFV3,
NEAT1, NECAB3, NECAP2, NEDD4L, NEGR1, NEK2, NEK2-DT, NEK8, NELFA, NET1, NEU1, NEURL2, NEURL3, NEXN, NFAT5, NFATC3, NFATC4, NFE2, NFE2L1, NFE2L1-DT, NFE2L2, NFE4, NFIA, NFIB, NFIX,
NFKB1, NFKB2, NGLY1, NHERF2, NHLRC4, NHSL1, NIBAN1, NICOL1, NIM1K, NINJ2, NIPAL3, NKAIN1, NKAP, NKAPD1, NKAPP1, NKIRAS2, NKPD1, NLE1, NLGN2, NLRP1, NME1, NME1-NME2, NME5, NMNAT1, NMRAL1,
NMT1, NMU, NOC3L, NOC4L, NOCT, NOL4, NOL7, NOL8, NOL9, NOP16, NOP56, NORAD, NOS3, NOX5, NOXA1, NOXO1, NPAT, NPDC1, NPHP4, NPHS1, NPL, NPM2, NPM3, NPRL3, NPY1R,
NQO2, NQO2-AS1, NR2C1, NR2F2, NR2F2-AS1, NRAV, NRDC, NRF1, NRG4, NSA2, NSD2, NSDHL, NSL1, NSMF, NSUN6, NTNG2, NTRK1, NUB1, NUCB2, NUDC, NUDT1, NUDT17, NUDT9, NUF2, NUFIP1,
NUFIP2, NUMA1, NUMBL, NUP107, NUP133, NUP188, NUP42, NUP43, NUTM2A-AS1, NVL, NXT1, NXT2, NYAP1, OAZ3, OBSCN-AS1, OBSL1, OCA2, OCRL, ODAD1, ODAD3, ODAD4, ODC1, ODR4, OGDH, OGFOD2,
OGT, OLFML2B, OLMALINC, OPA1, OPLAH, OR52A4P, ORAI1, ORAI3, ORMDL1, OSBP2, OSBPL1A, OSBPL8, OSER1, OSER1-DT, OTUB1, OTUD1, OTUD3, OTUD4, OTUD5, OVCA2, OXSM, P2RX1, P2RX4, P2RX5, P2RX6,
P2RY11, P4HA1, P4HTM, PABIR3, PACRGL, PACSIN2, PAFAH1B1, PAFAH1B2, PAIP2, PALD1, PALLD, PAM, PAM16, PANK2, PANK4, PAPOLA, PAPSS2, PAQR4, PARAIL, PARL, PARN, PARP12, PARP16, PARS2, PAWRP1,
PAXBP1, PBK, PBLD, PBX1, PBX1-AS1, PCAT7, PCBD2, PCBP1-AS1, PCBP4, PCCB, PCED1B, PCF11, PCGF3, PCGF3-AS1, PCGF5, PCID2, PCIF1, PCK1, PCK2, PCLAF, PCNX3, PCNX4, PCOLCE, PCSK1N, PCYT1A,
PDCD10, PDCD2, PDCL3, PDE11A, PDE1A, PDE6D, PDE7B, PDE8A, PDGFB, PDGFRA, PDGFRB, PDHB, PDLIM1, PDLIM3, PDLIM4, PDLIM7, PDS5A, PDXDC2P, PDXDC2P-NPIPB14P, PDXK, PDZD9, PEBP4, PECR, PELI1, PER1,
PER2, PER3, PES1, PEX12, PEX3, PEX6, PFKFB2, PFKM, PFKP, PGBD1, PGD, PGLS, PGLS-DT, PGP, PGRMC2, PHACTR4, PHB1, PHC1, PHF19, PHF21B, PHIP, PHKA2, PHLDB1, PHOSPHO2, PHPT1,
PHTF2, PHYHIP, PHYKPL, PI16, PI4KA, PIAS1, PIGA, PIGC, PIGL, PIGQ, PIH1D2, PIK3AP1, PIK3R2, PIKFYVE, PILRA, PILRB, PIM1, PIN1, PIP4K2B, PIP4P2, PIP5KL1, PISD, PITHD1, PITPNC1, PITPNM1,
PIWIL4, PKD1, PKIG, PKLR, PKM, PKMYT1, PKN1, PKN2, PKP4, PLA2G12A, PLA2G4D, PLA2G4E-AS1, PLA2G6, PLAAT4, PLAT, PLAU, PLCD1, PLCD3, PLCG1, PLCG1-AS1, PLCH1, PLD6, PLEC, PLEKHA3, PLEKHA8,
PLEKHG5, PLEKHH1, PLEKHM1P1, PLEKHM3, PLEKHO2, PLIN3, PLOD1, PLSCR2, PLXNB2, PLXNB3, PMF1, PMF1-BGLAP, PMFBP1, PMP22, PMS1, PMS2, PNCK, PNMA1, PNMA8A, PNMT, PNO1, PNPLA8, POC1A, PODNL1, POFUT3,
POFUT4, POLD1, POLDIP3, POLI, POLR1G, POLR2C, POLR3B, POLR3E, POM121, POM121C, POMT2, POMZP3, POP4, POP5, POR, POU2F2, PPAN, PPAN-P2RY11, PPARD, PPARG, PPCDC, PPDPF, PPFIA1, PPIB, PPIE,
PPIEL, PPIH, PPIL4, PPIP5K2, PPM1E, PPM1H, PPM1K, PPM1K-DT, PPME1, PPP1R11, PPP1R13L, PPP1R14A, PPP1R14B, PPP1R14B-AS1, PPP1R15A, PPP1R16A, PPP1R2, PPP1R21, PPP1R26-AS1, PPP1R3B, PPP1R9B, PPP2CA, PPP2R2A, PPP2R5B, PPP3CB-AS1,
PPP4R3B, PPP4R3B-DT, PPP6R1, PPP6R2, PPT2, PPT2-EGFL8, PPWD1, PRCP, PRDM10, PRDM11, PRDX1, PRDX2, PRDX5, PRECSIT, PRICKLE3, PRIM1, PRIM2, PRIMPOL, PRKAA1, PRKACA, PRKAG1, PRKAR1B, PRKAR1B-AS1, PRKCA, PRKCB,
PRKCE, PRKCSH, PRKD1, PRKRIP1, PRMT1, PRMT2IP, PROCA1, PROSER2-AS1, PROSER3, PROX1, PROX1-AS1, PRPF18, PRPF31, PRPF38A, PRPF39, PRPF39-DT, PRPF40B, PRPF6, PRPH, PRPSAP1, PRPSAP2, PRR15, PRR29, PRR29-AS1, PRR5,
PRRT1, PRSS21, PRSS29P, PRUNE1, PSAP, PSCA, PSD2-AS1, PSD4, PSMA4, PSMA5, PSMC2, PSMC3IP, PSMD11, PSMD5, PSMD6, PSMD8, PSME2, PSMF1, PSMG4, PSORS1C1, PSTK, PTBP1, PTCD1, PTCH1, PTEN,
PTGES2, PTGES3L, PTGES3L-AARSD1, PTK6, PTK7, PTOV1, PTP4A2, PTPDC1, PTPN12, PTPN13, PTPN18, PTPN21, PTPN23-DT, PTPN6, PTPN7, PTPRA, PTPRC, PTPRCAP, PTPRH, PTRH1, PUM1, PURB, PURG, PUS1, PUS10,
PXN, PXT1, PYGM, PYGO2, PYURF, QDPR, QRFP, QTRT2, R3HCC1, R3HDM2, R3HDM2-DT, RAB11A, RAB11FIP4, RAB11FIP5, RAB17, RAB1A, RAB21, RAB22A, RAB29, RAB30, RAB30-DT, RAB31, RAB36, RAB37, RAB3IL1,
RABGAP1, RABGGTB, RABIF, RAC2, RACK1, RAD1, RAD23A, RAD52, RAD54B, RAD9A, RAD9B, RAF1, RAG1, RALGDS, RALY, RAMP2, RAN, RANBP2, RAP1GAP, RAPGEFL1, RARS1, RASAL1, RASGRP3, RASSF4, RASSF5,
RBBP5, RBFOX2, RBIS, RBM15B, RBM17, RBM18, RBM27, RBM27-POU4F3, RBM28, RBM3, RBM33, RBM38, RBM47, RBM6, RBMX, RBP5, RCAN1, RCC1, RCC2, RCC2-AS1, RCN3, RDH10-AS1, RDM1, REEP2, RELT,
REP15, REPIN1, RERE, RESF1, RETREG2, REV3L, REX1BD, REXO4, REXO5, RFC3, RFC5, RFESD, RFFL, RFWD3, RFX1, RFX2, RFX3, RGCC, RGS10, RGS12, RGS14, RGS20, RGS5, RHBDF1, RHCE,
RHOBTB2-AS1, RHOBTB3, RHOC, RHOF, RHOQ, RHOT1, RICTOR, RIIAD1, RILP, RILPL2, RIMBP2, RIN1, RINT1, RIOK3, RIPK2, RIPOR3, RIT1, RLF, RMC1, RMDN3, RMP24, RMRP, RN7SK, RN7SKP114, RN7SKP192,
RN7SKP241, RN7SKP91, RN7SL371P, RN7SL429P, RN7SL443P, RN7SL521P, RN7SL688P, RN7SL738P, RNA5S12, RNA5SP146, RNA5SP21, RNA5SP242, RNA5SP243, RNA5SP280, RNA5SP324, RNA5SP441, RNA5SP525, RNA5SP72, RNA5SP96, RNF103, RNF103-CHMP3, RNF125, RNF14, RNF141, RNF145,
RNF166, RNF207, RNF217, RNF220, RNF43, RNF5, RNF6, RNFT2, RNPEPL1, RNU1-1, RNU1-123P, RNU1-38P, RNU12, RNU2-17P, RNU4-1, RNU4-83P, RNU4ATAC, RNU5A-1, RNU5E-1, RNU5F-1, RNU6-1138P, RNU6-1216P, RNU6-1219P, RNU6-1238P, RNU6-169P,
RNU6-218P, RNU6-431P, RNU6-519P, RNU6-859P, RNU6-937P, RNU7-124P, RNU7-194P, RNU7-27P, RNU7-77P, RNVU1-14, RNVU1-15, RNVU1-19, RNVU1-2, RNVU1-21, RNVU1-22, RNVU1-26, RNVU1-27, RNVU1-28, RNVU1-2A, RNVU1-3, RNVU1-4, RNVU1-6, RNY3P11, RO60, ROCK1P1,
ROCK2, ROGDI, RP9P, RPA4, RPAP2, RPF2, RPGR, RPL11, RPL12, RPL17P41, RPL22L1, RPL27, RPL27A, RPL3, RPL32P27, RPL34, RPL34-DT, RPL35P5, RPL37, RPL39, RPL4, RPL7A, RPL7L1P2, RPL7P25, RPP25L,
RPS11, RPS13, RPS15, RPS15AP11, RPS2, RPS27, RPS27L, RPS2P36, RPS6KA1, RPS6KA2, RPS8, RPSAP31, RPTOR, RRAGA, RRAS, RRP12, RRP36, RRP7BP, RRP8, RRS1, RRS1-DT, RSAD2, RSBN1, RSKR, RSPH1,
RSPH1-DT, RSPH14, RSPH3, RSPH4A, RSPH9, RSRP1, RTF2, RTL8A, RTN4, RTTN, RUFY1, RUFY3, RUNDC1, RUNDC3A, RUNX1T1, RUNX2, RUSC1, RXRA, S100A10, S100A11, S100A14, S100A16, S100A2, S100A4, S100B,
S100PBP, SAAL1, SACK1A, SACK1E, SACK1F, SACM1L, SAMD10, SAMD14, SAMD4A, SAMD4B, SANBR, SAR1B, SARAF, SARS2, SASS6, SAT1, SAT1-DT, SATB2, SAXO2, SAXO4, SAXO5, SBF2, SBNO2, SCAF11, SCAP,
SCARNA2, SCFD1, SCG5, SCMH1, SCN1A, SCNN1A, SCNN1G, SCRIB, SCTR-AS1, SDCBP, SDCBP2-AS1, SDE2, SDHAP2, SDSL, SEC11A, SEC14L1, SEC14L2, SEC14L4, SEC1P, SEC22C, SEC23B, SEC24A, SEC24C, SEC31B, SECISBP2L,
SEH1L, SELENOH, SELENOI, SELENOT, SELENOW, SELPLG, SEMA3B, SEMA4B, SEMA4C, SENP1, SENP8, SEPTIN11, SEPTIN5, SEPTIN9, SERP1, SERPINB1, SERPINB8, SERPINI1, SERTAD2, SESN2, SET, SETD2, SETD4, SF1, SF3A3,
SF3B6, SFI1, SFPQ, SFPQP1, SFRP5, SFT2D3, SFXN2, SFXN3, SGK1, SGMS1, SH2B1, SH2B3, SH2D2A, SH2D3C, SH2D6, SH3BGR, SH3BGRL2, SH3BP1, SH3D19, SH3GL1, SH3GLB2, SH3RF2, SH3TC1, SHARPIN, SHC1,
SHISA5, SHOC2, SHTN1, SIAH1, SIDT2, SIGIRR, SIGMAR1, SIPA1L1, SIPA1L1-AS1, SIRAL2, SIRT1, SIRT6, SIRT7, SIX5, SKAP2, SKP1, SLAIN2, SLC10A3, SLC12A9, SLC12A9-AS1, SLC14A1, SLC14A2, SLC16A3, SLC16A5, SLC18B1,
SLC1A5, SLC22A11, SLC22A20P, SLC22A4, SLC22A5, SLC24A1, SLC25A14, SLC25A20, SLC25A22, SLC25A25, SLC25A32, SLC25A34, SLC25A45, SLC25A51, SLC27A4, SLC2A1, SLC2A4, SLC2A4RG, SLC2A9, SLC30A5, SLC30A6, SLC30A6-DT, SLC30A7, SLC31A1, SLC31A2,
SLC33A1, SLC33A2, SLC35A2, SLC35A3, SLC35B1, SLC35B2, SLC35E3, SLC36A1, SLC36A4, SLC37A3, SLC38A5, SLC38A8, SLC39A11, SLC39A4, SLC39A7, SLC3A2, SLC40A1, SLC44A1, SLC45A3, SLC45A4, SLC48A1, SLC4A2, SLC4A7, SLC50A1, SLC61A1,
SLC66A1, SLC67A1, SLC68A1, SLC6A19, SLC6A6, SLC6A8, SLC7A5P1, SLC7A6, SLC7A7, SLC8A2, SLC9A1, SLC9A6, SLC9B1, SLC9D1, SLEAR, SLF2, SLFN12L, SLFN13, SLFNL1, SLMAP, SLX9, SMAD3, SMAD6, SMAP2, SMARCA2,
SMARCAD1, SMARCAD1-DT, SMARCAL1, SMARCC1, SMARCC2, SMARCD2, SMARCD3, SMCO4, SMCR8, SMDT1, SMG5, SMG7, SMG7-AS1, SMG8, SMIM29, SMIM30, SMKR1, SMPD4BP, SMTN, SMU1, SMYD2, SNAI1, SNAP23, SNAP29, SNAP47,
SNAPC5, SNCG, SNHG1, SNHG11, SNHG15, SNHG20, SNHG33, SNHG5, SNHG7, SNORA23, SNORA44, SNORA61, SNORA78, SNORD12C, SNORD13, SNORD25, SNORD26, SNORD43, SNORD45C, SNORD46, SNORD55, SNRPB, SNRPB2, SNX1, SNX10-AS1,
SNX17, SNX18, SNX24, SNX29P2, SNX4, SOCS2, SOCS2-AS1, SOCS3, SOCS3-DT, SOD2, SORBS2, SOX6, SP3, SPACA3, SPAG16, SPAG4, SPAG8, SPAG9, SPATA1, SPATA20, SPATA7, SPCS1, SPDYC, SPEF1, SPEF2,
SPG11, SPHK1, SPI1, SPIC, SPIN4, SPMIP8, SPNS1, SPOP, SPOUT1, SPRED1, SPRED2, SPRING1, SPRR2D, SPRYD3, SPTA1, SPTAN1, SPTB, SPTBN4, SPTBN5, SQSTM1, SRA1, SRC, SRCIN1, SRD5A3-AS1, SREBF1,
SREBF2, SRFBP1, SRGAP1, SRGAP2, SRP9, SRRM2, SRRM3, SRRT, SRSF1, SRSF10, SRSF7, SRSF9, SSBP1, SSBP2, SSBP3, SSC5D, SSH2, SSR3, SSR4, SSX2IP, ST20, ST20-MTHFS, ST3GAL5, ST6GAL1, ST6GALNAC1,
STAG1-DT, STAR, STARD4, STAT1, STAT3, STAT5A, STAT5B, STAT6, STC1, STC2, STEAP3, STIM1, STK10, STK11IP, STK17A, STK17B, STK3, STK32C, STK4, STK4-DT, STK40, STKLD1, STOML1, STOML2, STON2,
STPG1, STRN4, STT3B, STUB1, STX16, STX16-NPEPL1, STX18, STX18-AS1, STX1A, STX3, STXBP3, STXBP4, STYXL1, SUDS3, SUGCT, SUMF2, SUPT16H, SUPT20H, SUPT5H, SURF4, SVIL, SVOP, SWSAP1, SYCE1L, SYCE2,
SYCP2, SYCP2L, SYMPK, SYNC, SYNE3-AS1, SYNGAP1, SYNRG, SYT17, SYT5, SYT6, SYT7, TACO1, TADA2A, TAF12, TAF13, TAF1B, TAF1C, TAF1D, TAF3, TAF6, TAF8, TAF9B, TAGAP-AS1, TAGLN2, TAL1,
TANC1, TANK, TAOK1, TARS2, TAS1R1, TATDN3, TBC1D10B, TBC1D12, TBC1D13, TBC1D14, TBC1D19, TBC1D24, TBC1D2B, TBC1D4, TBCD, TBL1X, TBL1XR1, TBPL1, TBX6, TCAIM, TCEA1, TCEAL9P1, TCEANC, TCF25, TCF3,
TCF4, TCF7L2, TCHP, TCIRG1, TCP11L1, TCP11L2, TCTN1, TCTN3, TDG, TDRD7, TEAD3, TECPR1, TEF, TEFM, TEKT1, TENT5B, TEP1, TET1, TEX30, TEX48, TFAM, TFAP4, TFE3, TFEB, TFPT,
TFR2, TFRC, TGFB1, TGFBRAP1, TGIF1, TGILR, TGM2, THADA, THAP10, THAP12, THAP5, THBS3-AS1, THNSL1, THOC5, THRB, TIGD1, TIGD4, TIMM13, TIMM17A, TIMM22, TIPARP, TIPIN, TJAP1, TJP1, TJP3,
TK1, TK2, TLCD1, TLCD3B, TLE2, TLE4, TLE5, TLK2, TLR5, TM2D1, TM4SF19, TM7SF2, TM9SF4, TMA16, TMBIM1, TMC5-AS1, TMC6, TMCC3, TMCO6, TMED7, TMED7-TICAM2, TMED8, TMEM101, TMEM109, TMEM109-DT,
TMEM116, TMEM129, TMEM138, TMEM140, TMEM144, TMEM14B, TMEM150A, TMEM165, TMEM167B, TMEM169, TMEM17, TMEM179B, TMEM18, TMEM184A, TMEM191C, TMEM204, TMEM209, TMEM222, TMEM230, TMEM231, TMEM234, TMEM242, TMEM248, TMEM255B, TMEM259,
TMEM265, TMEM266, TMEM41A, TMEM50B, TMEM60, TMEM63B, TMEM64, TMEM67, TMEM69, TMEM79, TMEM82, TMEM86B, TMEM87A, TMEM87B, TMEM8B, TMEM9, TMEM91, TMEM95, TMEM9B, TMPO, TMPOP2, TMPPE, TMPRSS9, TMSB4X, TMT1A,
TMT1B, TMX4, TNFAIP3, TNFRSF10A, TNFRSF10A-DT, TNFRSF10B, TNFRSF10C, TNFRSF11A, TNFRSF21, TNFRSF8, TNFRSF9, TNFSF9, TNK2, TNKS2, TNKS2-DT, TNNT2, TNPO1, TNRC6B, TNS1, TOB1, TOB1-AS1, TOB2, TOM1L2, TOMM22, TOMM40,
TOP1MT, TOP2B, TOP3A, TOP3B, TOR1A, TOR1AIP1, TOR2A, TOR4A, TP53BP1, TP53BP2, TP73, TPCN1, TPD52L1, TPGS1, TPGS2, TPH2, TPI1, TPM1, TPM3, TPP1, TPR, TPTEP1, TRA2B, TRABD, TRAF2,
TRAF3IP2-AS1, TRAF4, TRAF6, TRAJ8, TRAK2, TRAPPC14, TRAPPC2L, TRAPPC3, TRAPPC5, TRDMT1, TREX1, TREX2, TRG-AS1, TRGV7, TRIAP1, TRIB1, TRIB3, TRIM11-AS1, TRIM2, TRIM24, TRIM36, TRIM41, TRIM46, TRIM50, TRIM58,
TRIM6, TRIM6-TRIM34, TRIM69, TRIM8, TRIOBP, TRIP4, TRMT1, TRMT112, TRMT13, TRPV2, TRPV3, TRUB2, TSC1, TSC22D1, TSC22D4, TSFM, TSLIG3B, TSLIG3C, TSLP, TSPAN12, TSPAN14, TSPAN2, TSPAN31, TSPAN32, TSPEAR-AS1,
TSPOAP1, TSPOAP1-AS1, TSSC4, TSSK3, TTC16, TTC19, TTC21A, TTC21B, TTC23L, TTC33, TTC4, TTC41P, TTC7A, TTI2, TTL, TTLL10, TTLL7, TUB, TUBA1A, TUBA1B, TUBA3FP, TUBAL3, TUBGCP3, TUBGCP6, TVP23B,
TWSG1, TWSG1-DT, TXLNG, TXNDC9P1, TXNL1, TXNRD1, TYMS, TYW5, TZMP1, U2AF2, U2SURP, U2SURP-AS1, U47924.1, UBA1, UBA2, UBA3, UBA52, UBA6, UBA6-DT, UBA7, UBAP2, UBASH3A, UBB, UBC, UBE2A,
UBE2B, UBE2H, UBE2J1, UBE2O, UBE2Q1, UBE2R2, UBE2V1P4, UBE3D, UBE4B, UBFD1, UBL4A, UBL7, UBL7-DT, UBOX5, UBR2, UBR3, UBR4, UBTD1, UBTF, UBXN1, UBXN6, UCHL3, UCHL5, UCKL1, UCN2,
UGP2, ULK1, ULK3, UNC119, UNC13A, UNC13D, UNC45A, UNC5B, UNC93B1, UNKL, UQCC1, UQCC6, UROD, USE1, USF2, USHBP1, USP20, USP3, USP30, USP48, USP49, USP54, USP6NL, USP9X, USPL1,
UTP11, UTP25, UTP4, UXS1, VAC14, VAMP2, VANGL2, VAPA, VARS1, VARS2, VASN, VASP, VAT1, VCF2, VDAC1, VDAC1P13, VDAC3, VEGFA, VEZT, VGLL4, VILL, VIM, VIPAS39, VIRMA, VIRMA-DT,
VKORC1, VPS13B, VPS13B-DT, VPS29, VPS33A, VPS35L, VPS36, VPS39, VPS45, VPS51, VPS72, VPS8, VPS9D1, VRK3, VSTM2L, VTA1, VTRNA1-2, VTRNA1-3, VWA5A, VWA5B2, VWA7, VWA8, VWA8-AS1, WARS2-AS1, WBP1,
WDR1, WDR11, WDR11-DT, WDR17, WDR24, WDR31, WDR35, WDR35-DT, WDR36, WDR38, WDR45B, WDR53P1, WDR6, WDR64, WDR7, WDR73, WDR81, WDR90, WDTC1, WEE2-AS1, WHR1, WIZ, WNK1, WNK4, WNT2B,
WSCD2, WT1-AS, WTAP, WWC2-AS1, XIST, XKR4-AS1, XPO1, XRN2, XTBD1, XXYLT1, XYLT2, YAP1, YAP1-DT, YARS1, YBEY, YBX1, YIF1B, YIPF2, YJU2, YJU2B, YKT6, YOD1, YPEL4, YPEL5, YTHDF2,
YWHAE, YWHAQ, YWHAZ, Y_RNA, Z82244.2, Z93241.1, ZBBX, ZBED4, ZBTB11-AS1, ZBTB14, ZBTB17, ZBTB18, ZBTB35, ZBTB38, ZBTB4, ZBTB40, ZBTB42, ZBTB7A, ZBTB7B, ZBTB9, ZC2HC1C, ZC3H10, ZC3H6, ZC4H2, ZCCHC12,
ZCCHC2, ZCCHC24, ZCCHC4, ZCWPW1, ZDHHC1, ZDHHC8, ZEB1, ZEB1-AS1, ZEB2, ZEB2-AS1, ZFAND1, ZFAND3, ZFAND3-DT, ZFAS1, ZFP14, ZFP36, ZFYVE1, ZFYVE21, ZIC2, ZMIZ1-AS1, ZMPSTE24, ZMYM5, ZNF106, ZNF148, ZNF155,
ZNF160, ZNF165, ZNF175, ZNF18, ZNF205, ZNF212, ZNF213-AS1, ZNF25, ZNF25-DT, ZNF268, ZNF271P, ZNF276, ZNF281, ZNF282, ZNF3, ZNF320, ZNF321P, ZNF337, ZNF34, ZNF35, ZNF385A, ZNF391, ZNF397, ZNF398, ZNF410,
ZNF425, ZNF432, ZNF44, ZNF451, ZNF461, ZNF473, ZNF473-AS1, ZNF474, ZNF475, ZNF487, ZNF490, ZNF501, ZNF513, ZNF521, ZNF532, ZNF561, ZNF561-AS1, ZNF569, ZNF57, ZNF570, ZNF575, ZNF579, ZNF581, ZNF584, ZNF586,
ZNF593, ZNF594, ZNF594-DT, ZNF596, ZNF607, ZNF608, ZNF609, ZNF644, ZNF652-AS1, ZNF679, ZNF687, ZNF688, ZNF696, ZNF714, ZNF740, ZNF76, ZNF764, ZNF767P, ZNF770, ZNF772, ZNF775, ZNF785, ZNF787, ZNF790-AS1, ZNF8,
ZNF8-DT, ZNF8-ERVK3-1, ZNF821, ZNF837, ZNF843, ZNF892, ZNFX1, ZNHIT6, ZNRF1, ZP1, ZSCAN12, ZSCAN16-AS1, ZSCAN30, ZSCAN31, ZSWIM2, ZSWIM6, ZSWIM7, ZWILCH
